# pentose phosphate pathway

Organism: Homo sapiens
Source: Harmonizome dataset HumanCyc Pathways
Set type: pathway
Association: protein-pathway associations from curated pathways
Measurement: association by literature curation

The process in which glucose is oxidized, coupled to NADPH synthesis. Glucose 6-P is oxidized with the formation of carbon dioxide (CO2), ribulose 5-phosphate and reduced NADP; ribulose 5-P then enters a series of reactions interconverting sugar phosphates. The pentose phosphate pathway is a major source of reducing equivalents for biosynthesis reactions and is also important for the conversion of hexoses to pentoses. (Gene Ontology, GO_0006098)

Genes (7):
G6PD, PGD, PGLS, RPE, RPIA, TALDO1, TKT

Link: http://humancyc.org/HUMAN/NEW-IMAGE?type=PATHWAY&object=PENTOSE-P-PWY
